# Hypoglycemia

Organism: Homo sapiens
Source: Harmonizome dataset DisGeNET Gene-Disease Associations
Set type: disease
Association: gene-disease associations curated from genetic association studies
Measurement: genetic association by data aggregation from genome-wide association and other genetic association studies

Genes (422):
AAAS ABCB1 ABCC8 ACAD9 ACADL ACADM ACADSB ACADVL ACAT1 ACE ACKR3 ACSF3 ADCY5 ADIPOQ ADRA1A ADRA2B ADRB2 AGFG1 AGL AHR AIF1 AKT1 AKT2 AKT3 ALB
ALDOB ANTXR2 APC2 APOE APP APRT AQP4 AQP7 ARFIP2 ARID1B ARID3A ARNT ATP5F1D ATP7A AUH AVP BCKDHA BCKDHB BCS1L BDNF BID BNC2 BRS3 C3 CA5A
CACNA1C CALD1 CAMKMT CCHCR1 CCND2 CD34 CD36 CD59 CDH15 CDON CEBPA CHAT CHGA CHPT1 CKB CNBP COG7 COG8 CPT1A CPT1C CPT2 CREM CRH CRIP1 CRMP1
CRYL1 CTDP1 CTNNB1 CXCR6 CYB561 CYP21A2 CYP2C8 CYP2C9 DAPK2 DBH DBT DCAF1 DENR DEPP1 DGUOK DHDDS DLD DMXL2 DNM1L DNMT1 DPP4 DSC3 DSPP EDNRA EGFR
EHMT1 EIF2AK3 EIF2S3 ELAVL1 ENO1 ENO2 ERBB4 ERO1A ESRRA ETFA ETFB ETFDH F2R F3 FAH FBN1 FBP1 FFAR1 FGF1 FGF19 FGF2 FGF21 FOS FOXA2 FOXRED1
FTO G6PC1 GABPA GAL GALT GCDH GCG GCGR GCK GCLC GDF1 GH1 GHR GHRH GHRHR GHSR GIP GIPR GJA1 GK GLA GLI2 GLP1R GLS2 GLUD1
GOLGA6A GPC3 GPC4 GPER1 GPR119 GPR161 GPR42 GPT GRIN1 GRIN2B GSK3B GSR GYS1 H6PD HADH HADHA HESX1 HGH1 HIF1A HK1 HMGCL HMGCS2 HNF1A HNF4A HNRNPC
HNRNPDL HNRNPL HRAS HSD17B10 IAPP IFNG IGF1 IGF2 IGFBP3 IGFBP6 IL1B IL6 INS INSR IRS2 KCNH2 KCNH6 KCNJ11 KCNMA1 KCNQ1 KDR KEAP1 KHK KHSRP KIT
KL KMT2B KMT2D LEP LEPR LGALS1 LHX4 LIPE LOC102723407 LPAR2 LPL LRBA LRPPRC MAPK8 MARCHF1 MC2R MC4R MCCC1 MCCC2 MEN1 MET MFAP1 MGAM MICOS13 MLYCD
MPC1 MPI MPV17 MRAP MRPS2 MRPS7 MT-ND1 MT-ND2 MT-ND3 MTA2 MTHFR MTO1 MTOR NBAS NDUFA1 NDUFA11 NDUFA6 NDUFAF1 NDUFAF2 NDUFAF3 NDUFAF4 NDUFAF5 NDUFB10 NDUFB11 NDUFB3
NDUFB9 NDUFS1 NDUFS2 NDUFS3 NDUFS4 NDUFS6 NDUFS7 NDUFS8 NDUFV1 NDUFV2 NFE2L2 NFKB2 NHS NNT NOTCH3 NPY NR1H4 NR3C1 NR3C2 NR5A1 NSD1 NUBPL NUCB2 OTC OTX2
P4HB PADI1 PC PCCA PCCB PCK1 PCK2 PCSK1 PCSK2 PDIA2 PECAM1 PFKFB3 PGM1 PHKA2 PHKG2 PIAS1 PIK3CA PIK3CB PIK3CD PIK3CG PIK3R2 PNMT PNPO POGZ POMC
POR POU1F1 POU2F1 PPARA PPARD PPARG PPM1B PPP1R13L PPP2R5D PPY PREPL PRKAA1 PRKAA2 PRKAB1 PRKAR1A PRL PRODH PROKR2 PROP1 PSMB9 PTEN PTF1A PTHLH PTPA PURA
PYGL RAD21 RAPGEF5 RARB RB1 RCBTB1 REN RIPK1 RIT2 RNF125 RNH1 ROBO1 ROBO4 RORC RPAIN SAMD9 SELENBP1 SELP SEMA6A SEPSECS SERAC1 SERPINA1 SETD2 SGPL1 SH3BP1
SHBG SHC3 SI SIAH2 SIRT6 SLC16A1 SLC16A7 SLC22A1 SLC22A5 SLC25A20 SLC2A1 SLC2A2 SLC2A3 SLC2A4 SLC35A2 SLC37A4 SLC39A14 SLC3A1 SLC52A1 SLC52A3 SLC5A1 SLC5A2 SMAD3 SOCS3 SOCS7
SOD2 SORCS1 SOX3 SREBF1 SST SSTR4 ST3GAL4 STAR STAT5A STAT5B SUCLG1 SYK TANGO2 TAP1 TBPL2 TBX19 TCF7L2 TFAM TGM2 TH TIGAR TIMM8A TIMMDC1 TMEM126B TMEM132A
TMPRSS11D TNF TP53 TRH TUBB3 TXN TXNIP TXNRD2 UCP2 UGDH UQCC3 UQCRB UQCRC2 UQCRQ UTRN VCAM1 VEGFA VPS13C WARS2 WDR11 WWOX ZGLP1

Link: https://www.disgenet.org/browser/0/1/0/C0745150
